miRNA binding
Xenopus laevis, Gene Ontology annotations

Binding to a microRNA, a 21-23 nucleotide RNA that is processed from a stem-loop RNA precursor (pre-miRNA) that is encoded within plant and animal genomes.

Identifier: GO:0035198
Synonyms: microRNA binding
Parent terms: is a regulatory RNA binding
Aspect: molecular function
Evidence codes: IEA electronic annotation; ISS sequence or structural similarity

Genes annotated directly (3):
- fmr1.S (fragile X messenger ribonucleoprotein 1 S homeolog): enables, ISS
- fmr1.L (fragile X messenger ribonucleoprotein 1 L homeolog): enables, ISS
- ybx1.L (Y-box binding protein 1 L homeolog): enables, ISS

Genes annotated directly: enables, IEA (11):
ago2.S, tarbp2.S, ago3.L, trim71.L, trim71.S, zc3h7b.S, ago4.L, ago2.L, tarbp2.L, zc3h7a.L, zc3h7b.L
